# kappa-type opioid receptor binding

Organism: Rattus norvegicus
Source: Gene Ontology annotations
Aspect: molecular function
Evidence codes: IMP mutant phenotype; IPI physical interaction

Binding to a kappa-type opioid receptor.

Genes annotated directly (2):
- Grk2 (G protein-coupled receptor kinase 2): enables, IPI with Oprk1 PMID:27865836
- Il2 (interleukin 2): enables, IMP PMID:11907831

Identifier: GO:0031851
Parent terms: is a opioid receptor binding
